Organism: Homo sapiens
Source: Enrichr library PheWeb 2019
Set type: genes mapped to variants associated with a trait
Resource: http://pheweb.sph.umich.edu/

Genes (30):
- SERBP1 (SERPINE1 mRNA binding protein 1)
- SMOC2 (SPARC related modular calcium binding 2)
- DMD (dystrophin)
- TUSC1 (tumor suppressor candidate 1)
- AKR1E2 (aldo-keto reductase family 1 member E2)
- CLASP2 (cytoplasmic linker associated protein 2)
- ASIC2 (acid sensing ion channel subunit 2)
- ADAMTS16 (ADAM metallopeptidase with thrombospondin type 1 motif 16)
- BCAT1 (branched chain amino acid transaminase 1)
- THBS2 (thrombospondin 2)
- TLE3 (TLE family member 3, transcriptional corepressor)
- CLINT1 (clathrin interactor 1)
- SCN10A (sodium voltage-gated channel alpha subunit 10)
- SMIM21 (small integral membrane protein 21)
- DYNC2I1 (dynein 2 intermediate chain 1)
- IL12RB2 (interleukin 12 receptor subunit beta 2)
- DCAF8L2 (DDB1 and CUL4 associated factor 8 like 2)
- KCNQ1 (potassium voltage-gated channel subfamily Q member 1)
- STEAP1 (STEAP family member 1)
- AC006967.1
- MNX1 (motor neuron and pancreas homeobox 1)
- USP43 (ubiquitin specific peptidase 43)
- C10orf90 (chromosome 10 open reading frame 90)
- SCN5A (sodium voltage-gated channel alpha subunit 5)
- PPARGC1A (PPARG coactivator 1 alpha)
- LY86 (lymphocyte antigen 86)
- AKAP1 (A-kinase anchoring protein 1)
- PUM3 (pumilio RNA binding family member 3)
- TYW1 (tRNA-yW synthesizing protein 1 homolog)
- PAN3 (poly(A) specific ribonuclease subunit PAN3)

Gene set: Ascites (non malignant)
